Organism: Homo sapiens
Source: Harmonizome dataset DisGeNET Gene-Phenotype Associations
Set type: phenotype
Association: gene-phenotype associations curated from genetic association studies
Measurement: genetic association by data aggregation from genome-wide association and other genetic association studies

Genes (15):
TXNRD2, PIK3CA, MRAP, MC2R, STAR, NNT, GH1, HADH, PIK3CG, ACAD8, PIK3CD, SLC16A1, GYS2, TANGO2, PIK3CB

Gene list: Ketotic Hypoglycemia
Link: https://www.disgenet.org/browser/0/1/0/C0271713
